positive regulation of lipoprotein transport
Mus musculus, Gene Ontology annotations

Any process that activates or increases the rate or extent of lipoprotein transport.

Identifier: GO:0140077
Parent terms: is a positive regulation of protein transport; is a regulation of lipoprotein transport
Regulates: positively regulates lipoprotein transport
Aspect: biological process
Evidence codes: IEA electronic annotation; ISO sequence orthology; ISS sequence or structural similarity

Genes annotated directly (6):
- Pparg (peroxisome proliferator activated receptor gamma): involved in, ISO
- Rxra (retinoid X receptor alpha): involved in, IEA; ISO
- Pgrmc1 (progesterone receptor membrane component 1): involved in, ISS; IEA; ISO
- Lrp2 (low density lipoprotein receptor-related protein 2): involved in, ISO
- Tmem97 (transmembrane protein 97): involved in, ISS; IEA; ISO
- Apoe (apolipoprotein E): involved in, IEA; ISO
